Organism: Homo sapiens
Source: ChEA3 tissue library, other lower GI
Content: genes co-expressed with the factor in samples of this tissue

Co-expressed genes (300):
CNOT1, KDM3B, ADAR, USP24, ECPAS, MAPK1, CTNNB1, RAPGEF2, LRPPRC, BLTP2, EP300, SETD2, TRRAP, SP1, CRKL, AGO1, ARFGEF2, CLTC, PRR14L, TRIP12, KIF13A, NR2C2, NUP98, NSD1, NSD2,
UBE3C, CTNND1, CASK, SCAF8, DIP2B, HIPK1, ALS2, SPG11, ICE1, NUP205, PCNX1, DYNC1H1, NBR1, ADNP, KIDINS220, EIF4B, UNC13B, COPA, KIF1B, DHX9, MTOR, ERLIN2, PPP4R1, TRIO, RREB1,
HUWE1, BIVM-ERCC5, SUSD1, AMER1, ANKRD17, ZNF609, TP53BP2, GPBP1L1, HERC2, ATP9A, ARHGEF11, IPO5, ASH1L, DOCK1, DNAJC13, POGK, PRPF8, EPG5, EXOC2, SORT1, FAT1, RMND5A, ANAPC1, PTPRK, JAK1,
INO80, SPTBN1, DENND11, PRKDC, TRAPPC10, ZFYVE26, CCDC93, KIF3B, MTMR4, IGF2R, ARHGAP35, SPEN, CKAP5, DYRK1A, NEO1, DOCK9, ZBTB40, MED14, DUSP16, MYORG, COPB2, CDC42BPA, SIN3A, UBR2, EXT2,
SETD3, NUP160, RAF1, UBR5, ATG2B, GTF2I, CLCN3, HERC1, DENND4C, MCMBP, SPTAN1, MAPK14, ZBTB5, DOP1A, ANO6, LRBA, CBL, CDS2, ASXL1, RBM33, ARFGEF1, NF1, CTNNA1, RNF169, CAMSAP1,
ZNF318, ANKFY1, DCAF1, ATE1, SGPL1, PARP4, ZCCHC14, AREL1, KDM1A, FARP2, ELP1, WDR11, GIT2, CDK13, USP32, SIPA1L1, TNS3, TSC1, SETX, AGFG1, TNPO3, YEATS2, PDE4DIP, FOXJ3, PDE8A,
HTT, CHD8, FBXO34, NCOA2, TRAPPC11, XPO7, ITPRID2, ERAP1, NPTN, MYO1B, DCAF12, BLTP1, MSH6, ARHGEF9, NNT, INPP4A, ATP11B, NCOA1, XRCC5, OSBP, NUP133, MYCBP2, EEF1A1, RCOR1, RAB3GAP2,
APC, TSC22D1, KAT6A, UBR4, NBAS, PSEN1, KDM3A, KCTD20, MDN1, ARID2, MACROH2A1, HEATR5B, BMP2K, USP38, EEIG2, PPP2R5C, TRIM44, AVL9, CSDE1, TEX2, HSPA8, IRF2BP2, LMTK2, EIF4G2, SEC31A,
GAB1, EIF4EBP2, DSP, COPB1, TBC1D1, ACACA, ATRN, TANC1, EML4, CTCF, STAG1, PDS5A, USP34, STARD7, LARP4B, SNRNP200, WAPL, HECTD4, ESYT2, RYK, MPDZ, VAPB, PIK3R4, TAB2, ALDH18A1,
ARID1B, IARS2, ARHGEF12, ZNF407, ADGRA3, ARRDC4, RBM12, SIK3, CUL3, CAMK2D, ZNF106, GALNT1, BIRC6, MAP2K4, IGSF3, FOCAD, NOTCH2, DST, UBR1, TNKS, RPS6KA3, PANK3, ETV6, CUL4A, ANKRD50,
KIAA0232, SLC35D1, ZZZ3, AHNAK, UGGT1, PRR5L, ARID1A, TASOR2, RIPK1, KIAA1671, CAB39, TOPBP1, WDR7, CAND1, PARD3B, MGAT5, SEC24B, FLNB, BMPR1A, FBXO38, EPRS1, DICER1, BACH1, ZNF792, ERBIN,
MYH10, MED13L, WAC, RABGAP1, NCKAP1, KLHDC10, SYNJ2, KHNYN, ZBED6, CLASP1, EFCAB14, REPS1, PHF3, TMEM131, ZFYVE9, SMCR8, MTMR3, TMBIM6, SEC24A, FCHSD2, UBE4A, RELCH, DMXL1, ATP2B1, ZC3H11A

Transcription factor: TCF20 (transcription factor 20)
